Transcription factor: SETDB2 (SET domain bifurcated histone lysine methyltransferase 2)
Species: Homo sapiens
Database: ChEA3 tissue library, all tissues
Content: genes co-expressed with the factor in samples of this tissue

Co-expressed genes (300):
TRPM7, AC013429.4, CERKL, SCAF11, ZNF529, POC1B, CTC-451P13.1, TMED8, ZNF639, RPS3AP5, ZNF559, NCKAP1L, CTD-2552B11.3, SUB1P4, SENP6, RP13-401N8.3, RPL7P6, PYCR3, RPS3AP47, RPS3AP26, ARHGAP15, AC010468.1, RP11-118H4.1, P2RY14, RP11-613M5.2,
MYB, MILR1, RSRP1, SUPT7L, NGLY1, RPS3A, ZNF26, CARD8, ITGA4, FAM117A, FLACC1, C2orf92, RRN3P1, PPP1R3D, B2M, RP11-438P9.1, AC019129.1, RP11-69L16.5, ARHGDIB, RPS3AP25, RPL21P33, AC010733.5, SYK, RPS3AP49, NIPSNAP3B,
HELB, PIK3AP1, RP11-374M1.9, NLRC3, RP11-457K10.2, CLEC2B, TRIM73, RPL17P33, EAF2, RP11-267J23.1, HHEX, MSH5, ABRAXAS1, DOCK2, RBM22P4, IRAG2, MDM4, ATXN1, LY75-CD302, HMGB1P46, IFI44, RP11-7G12.1, RILPL2, RPL21P134, AC009961.2,
C1orf162, CATSPER2, CDC42SE2, CTD-3035D6.1, RCSD1, RP11-153M7.3, RPL6P8, RP11-456P18.2, KRT26, N4BP2L2, RPL7P44, VPS13C, SP100, NUGGC, ELF1, CYB5R4, DDX53, CD84, LAIR1, RNF125, AC079250.1, AC000041.8, RP11-74M13.4, ZNF586, MCMDC2,
RP11-307A17.2, ZNF557, RPS4XP10, CRIPAK, RP11-777J24.1, AP006285.1, AP006285.2, TTC14, RP11-364L4.1, IKZF1, TCF23, ANKRD49, CHST12, LY9, ZNF850, BTK, SLFN12L, SCYL2, SLC14A2, GTF2IRD2, C2orf81, RP11-163G10.2, SGK3, IL12A, AC005086.3,
RP11-777B9.4, IQGAP2, RPS3AP39, RPL7P2, NMI, CD53, TFEC, UHMK1, RPL7P23, RP11-383G10.3, KLHL6, EVPLL, SHE, PKD1L2, RPL5P9, RP11-262D11.2, STXBP6, CD38, SNX29P2, INPP5B, RP11-146E13.5, GUSBP2, LDHAL6CP, SH3BGRL, MANBA,
RP3-486I3.4, WIPF1, DCK, CFAP97D1, SCGB2B2, DOCK8, RPL13AP20, RPS2P48, LYL1, PIK3CG, GAPT, ZNF136, SLC9A4, LAT2, RP11-248J23.5, CTD-2192J16.15, SEPTIN6, ANKRD44, SIRT5, RAPGEF6, CTC-308K20.3, NIBAN3, PCGF1, AP4S1, ARL11,
SPN, CTD-2521M24.4, GMFG, RHOH, MBNL1, JHY, EMB, MPV17L, ZBTB8B, RPL7P1, RPL7P8, TRAF3IP3, LHFPL5, ST8SIA6, KICS2, OLA1P3, LRMDA, DUSP28, FLI1, RPL13AP7, FABP5P3, SP140L, SAG, RP11-16F15.2, OTOP2,
HYKK, RPL7P35, CIITA, JAK3, SUZ12P1, ZNF791, IGSF6, RP3-499B10.3, MR1, CRACR2A, TSPAN10, DDX59, RP1-89D4.1, RD3, MORN3, REL, RPL7P47, DMAC2L, IRAK3, USP9Y, TRIM22, EP400P1, RP11-253E3.1, CASP10, PTPRC,
CH17-258A22.4, ACAP1, HACD4, RP11-1016B18.1, AIF1, ARHGEF6, BAZ2B, STK17B, P2RX1, DOCK11, RPL7P32, ZFP3, PPM1K, CTD-2514C3.1, ATP6V0A2, TSC22D3, RCOR3, ZNF70, GOLGA6L1, RP1-40G4P.1, RPS2P46, SPG11, FLT3LG, TMEM106A, ATF7IP2,
AC107081.1, EEF1A1P19, BCAS4, GOLGA8J, CD37, PARVG, HSH2D, WDR7, POTED, DBR1, HLA-DRB4, FRMD1, HLA-DPB1, ZNF713, RPS3AP30, GPR141, SIGLEC11, LCP1, KRTAP5-1, BKGD, OR2L13, RP11-330L19.2, EEF1A1P13, TNFSF8, RUNX2,
ANKRD13D, RP11-624L12.1, ZNF747, TAPT1, LY75, ODAPH, CASP8, ZBTB25, CCDC125, RPL32P3, RP11-484L7.2, RPL7AP66, CTD-2245F17.3, STK4, ZNF674, RP4-758J24.4, KIT, KCNJ5, ACOT11, PTPN2, CYP1A2, CELF2, CTC-281F24.3, DUX4L34, RP11-65N13.6
